# oligopeptidase activity

Organism: Bos taurus
Source: Gene Ontology annotations
Aspect: molecular function
Evidence codes: IBA biological aspect of ancestor

Catalysis of the hydrolysis of a peptide bond in an oligopeptide, i.e. a molecule containing a small number (2 to 20) of amino acid residues connected by peptide bonds.

Genes annotated directly (1):
- PREP (prolyl endopeptidase): enables, IBA

Identifier: GO:0070012
Parent terms: is a endopeptidase activity
